positive regulation of anterograde dense core granule transport
Mus musculus, Gene Ontology annotations

Any process that activates or increases the frequency, rate or extent of anterograde dense core granule transport.

Identifier: GO:1901953
Synonyms: up regulation of anterograde dense core granule transport; up-regulation of anterograde dense core granule transport; upregulation of anterograde dense core granule transport
Parent terms: is a positive regulation of vesicle transport along microtubule; is a regulation of anterograde dense core granule transport; is a positive regulation of dense core granule transport
Regulates: positively regulates anterograde neuronal dense core vesicle transport
Aspect: biological process
Evidence codes: ISO sequence orthology

Genes annotated directly (3):
- Map2 (microtubule-associated protein 2): involved in, ISO
- Mecp2 (methyl CpG binding protein 2): involved in, ISO
- Trim46 (tripartite motif-containing 46): involved in, ISO
